microRNA set: TONSL
Species: Homo sapiens
Database: miEAA, miRTarBase mature

microRNAs (11):
- hsa-miR-1203
- hsa-miR-320a-3p
- hsa-miR-365b-5p
- hsa-miR-92a-3p
- hsa-miR-8052
- hsa-miR-4722-3p
- hsa-miR-6727-3p
- hsa-miR-365a-5p
- hsa-miR-6747-3p
- hsa-miR-615-3p
- hsa-miR-3199
